CCDC28A-AS1 (Homo sapiens): relations recorded in curated interaction databases

CCDC28A-AS1 interacts with CYSRT1 (BioGRID) [PMID 32296183]; EXOSC8 (BioGRID) [PMID 32296183]; KRT34 (BioGRID) [PMID 32296183]; KRTAP3-2 (BioGRID) [PMID 32296183]; KRTAP6-2 (BioGRID) [PMID 32296183].